Gene list: MP:0002189 abnormal myocardial trabeculae morphology
Species: Mus musculus
Database: Enrichr library MGI Mammalian Phenotype 2017
Set type: genes associated with a phenotype

Genes (47):
- Adgrg6 (adhesion G protein-coupled receptor G6)
- Adm (adrenomedullin)
- Baz1b (bromodomain adjacent to zinc finger domain, 1B)
- Casp8 (caspase 8)
- Cflar (CASP8 and FADD-like apoptosis regulator)
- Dnah11 (dynein, axonemal, heavy chain 11)
- Erbb2 (erb-b2 receptor tyrosine kinase 2)
- Fes (Fes proto-oncogene, tyrosine kinase)
- Fhod3 (formin homology 2 domain containing 3)
- Foxo1 (forkhead box O1)
- Gata4 (GATA binding protein 4)
- Grk2 (G protein-coupled receptor kinase 2)
- Hand1 (heart and neural crest derivatives expressed 1)
- Hdac2 (histone deacetylase 2)
- Hhex (hematopoietically expressed homeobox)
- Hic2 (hypermethylated in cancer 2)
- Hif1a (hypoxia inducible factor 1, alpha subunit)
- Jarid2 (jumonji and AT-rich interaction domain containing 2)
- Kifap3 (kinesin-associated protein 3)
- Map2k5 (mitogen-activated protein kinase kinase 5)
- Map3k7 (mitogen-activated protein kinase kinase kinase 7)
- Med1 (mediator complex subunit 1)
- Mest (mesoderm specific transcript)
- Naca (nascent polypeptide-associated complex alpha polypeptide)
- Nfat5 (nuclear factor of activated T cells 5)
- Notch2 (notch 2)
- Nprl3 (nitrogen permease regulator-like 3)
- Pdpn (podoplanin)
- Pparg (peroxisome proliferator activated receptor gamma)
- Pkd1 (polycystin 1, transient receptor potential channel interacting)
- Ptprb (protein tyrosine phosphatase receptor type B)
- Ptprj (protein tyrosine phosphatase receptor type J)
- Rb1cc1 (RB1-inducible coiled-coil 1)
- Rxra (retinoid X receptor alpha)
- Ryr2 (ryanodine receptor 2, cardiac)
- Sh3pxd2b (SH3 and PX domains 2B)
- Shc1 (src homology 2 domain-containing transforming protein C1)
- Slit3 (slit guidance ligand 3)
- Sos1 (SOS Ras/Rac guanine nucleotide exchange factor 1)
- Tab1 (TGF-beta activated kinase 1/MAP3K7 binding protein 1)
- Tead1 (TEA domain family member 1)
- Tmod1 (tropomodulin 1)
- Ttn (titin)
- Ube4b (ubiquitination factor E4B)
- Vegfa (vascular endothelial growth factor A)
- Wnk1 (WNK lysine deficient protein kinase 1)
- Ywhae (tyrosine 3-monooxygenase/tryptophan 5-monooxygenase activation protein, epsilon polypeptide)
